Organism: Homo sapiens
Source: GenCC gene-disease validity submissions

Genes (1):
- ABCA4 (ATP binding cassette subfamily A member 4): strong (autosomal recessive, Labcorp Genetics (formerly Invitae)) PMID:18332312 PMID:20301590

Disease: retinitis pigmentosa 19
Identifier: MONDO:0011137
